NUTM2B-AS1
Homo sapiens, Enrichr library lncHUB lncRNA Co-Expression

Set type: genes whose expression correlates most with the named gene across public RNA-seq samples
Resource: https://amp.pharm.mssm.edu/lnchub/

Genes (100):
- ADAM20 (ADAM metallopeptidase domain 20)
- AGO3 (argonaute RISC catalytic component 3)
- ANKAR (ankyrin and armadillo repeat containing)
- ANKRD36 (ankyrin repeat domain 36)
- ANKRD36B (ankyrin repeat domain 36B)
- ANKRD61 (ankyrin repeat domain 61)
- ARID1B (AT-rich interaction domain 1B)
- ARID2 (AT-rich interaction domain 2)
- ARL17A (ARF like GTPase 17A)
- ARL17B (ARF like GTPase 17B)
- ATAD2B (ATPase family AAA domain containing 2B)
- ATXN3 (ataxin 3)
- BAZ2B (bromodomain adjacent to zinc finger domain 2B)
- BDP1 (BDP1 general transcription factor IIIB subunit)
- BIRC6 (baculoviral IAP repeat containing 6)
- BRWD1 (bromodomain and WD repeat domain containing 1)
- BTBD18 (BTB domain containing 18)
- C11orf65 (chromosome 11 open reading frame 65)
- C6orf163 (chromosome 6 open reading frame 163)
- EBLN2 (endogenous Bornavirus like nucleoprotein 2)
- GCNT7 (glucosaminyl (N-acetyl) transferase family member 7)
- GDAP2 (ganglioside induced differentiation associated protein 2)
- GJA9 (gap junction protein alpha 9)
- GPR52 (G protein-coupled receptor 52)
- HELB (DNA helicase B)
- HELZ (helicase with zinc finger)
- HERC4 (HECT and RLD domain containing E3 ubiquitin protein ligase 4)
- HMBOX1 (homeobox containing 1)
- INO80D (INO80 complex subunit D)
- KMT2C (lysine methyltransferase 2C)
- LCOR (ligand dependent nuclear receptor corepressor)
- LRRC37A (leucine rich repeat containing 37A)
- MBD5 (methyl-CpG binding domain protein 5)
- MGA (MAX dimerization protein MGA)
- MYSM1 (Myb like, SWIRM and MPN domains 1)
- N4BP2L2 (NEDD4 binding protein 2 like 2)
- NFAT5 (nuclear factor of activated T cells 5)
- NHLRC2 (NHL repeat containing 2)
- NKTR (natural killer cell triggering receptor)
- NUTM2B (NUT family member 2B)
- NUTM2G (NUT family member 2G)
- OCLM
- PHC3 (polyhomeotic homolog 3)
- PHIP (PHIP subunit of CUL4-Ring ligase complex)
- POU2F1 (POU class 2 homeobox 1)
- POU5F2 (POU domain class 5, transcription factor 2)
- RC3H1 (ring finger and CCCH-type domains 1)
- RPAP2 (RNA polymerase II associated protein 2)
- SHPRH (SNF2 histone linker PHD RING helicase)
- SLC60A2 (solute carrier family 60 member 2)
- SMG1 (SMG1 nonsense mediated mRNA decay associated PI3K related kinase)
- SPATA31G1 (SPATA31 subfamily G member 1)
- SPDYE1 (speedy/RINGO cell cycle regulator family member E1)
- SPDYE16 (speedy/RINGO cell cycle regulator family member E16)
- SPDYE2 (speedy/RINGO cell cycle regulator family member E2)
- SPDYE21 (speedy/RINGO cell cycle regulator family member E21)
- SPDYE2B (speedy/RINGO cell cycle regulator family member E2B)
- SPDYE5 (speedy/RINGO cell cycle regulator family member E5)
- SPDYE6 (speedy/RINGO cell cycle regulator family member E6)
- SPDYE9 (speedy/RINGO cell cycle regulator family member E9)
- SREK1 (splicing regulatory glutamic acid and lysine rich protein 1)
- SUMO4 (small ubiquitin like modifier 4)
- TAS2R13 (taste 2 receptor member 13)
- TAS2R19 (taste 2 receptor member 19)
- TAS2R20 (taste 2 receptor member 20)
- TAS2R3 (taste 2 receptor member 3)
- TAS2R30 (taste 2 receptor member 30)
- TAS2R31 (taste 2 receptor member 31)
- TAS2R4 (taste 2 receptor member 4)
- TAS2R43 (taste 2 receptor member 43)
- TAS2R46 (taste 2 receptor member 46)
- TAS2R50 (taste 2 receptor member 50)
- TET2 (tet methylcytosine dioxygenase 2)
- TMPPE (transmembrane protein with metallophosphoesterase domain)
- TNRC6B (trinucleotide repeat containing adaptor 6B)
- TRIM13 (tripartite motif containing 13)
- TSSK4 (testis specific serine kinase 4)
- TYW5 (tRNA-yW synthesizing protein 5)
- UBN2 (ubinuclein 2)
- USF3 (upstream transcription factor family member 3)
- USP34 (ubiquitin specific peptidase 34)
- USP45 (ubiquitin specific peptidase 45)
- VPS13B (vacuolar protein sorting 13 homolog B)
- VPS13C (vacuolar protein sorting 13 homolog C)
- ZBTB37 (zinc finger and BTB domain containing 37)
- ZNF124 (zinc finger protein 124)
- ZNF141 (zinc finger protein 141)
- ZNF207 (zinc finger protein 207)
- ZNF26 (zinc finger protein 26)
- ZNF451 (zinc finger protein 451)
- ZNF460 (zinc finger protein 460)
- ZNF506 (zinc finger protein 506)
- ZNF518A (zinc finger protein 518A)
- ZNF66 (zinc finger protein 66)
- ZNF717 (zinc finger protein 717)
- ZNF782 (zinc finger protein 782)
- ZNF808 (zinc finger protein 808)
- ZNF81 (zinc finger protein 81)
- ZNF852 (zinc finger protein 852)
- ZNF891 (zinc finger protein 891)
